Pathway: Cyclophosphamide Action Pathway
Species: Homo sapiens
Database: PathWhiz, Enrichment Map gene sets
Identifier: PW000248

Genes (9):
- ALDH3A1 (aldehyde dehydrogenase 3 family member A1)
- ALDH1A1 (aldehyde dehydrogenase 1 family member A1)
- GSTM1 (glutathione S-transferase mu 1)
- CYP2B6 (cytochrome P450 family 2 subfamily B member 6)
- CYP2A6 (cytochrome P450 family 2 subfamily A member 6)
- CYP2C8 (cytochrome P450 family 2 subfamily C member 8)
- CYP2C9 (cytochrome P450 family 2 subfamily C member 9)
- CYP2C19 (cytochrome P450 family 2 subfamily C member 19)
- CYP3A4 (cytochrome P450 family 3 subfamily A member 4)
